METTL14 (methyltransferase 14, N6-adenosine-methyltransferase non-catalytic subunit)
Homo sapiens, GTRD 20.06

Method: at least one ChIP-seq meta-cluster of the factor in the promoter, -1000 to +100 bp from the transcription start site

Bound genes (178):
SIRT1, GCAT, MIR7-3, GNAS, HTR5A, PNRC1-DT, PKN2-AS1, CLK4, PCBP1-AS1, ENSG00000276535, LAMP1, PLCE1, TLR10, PSMD4, EGFLAM, TNRC6C, SNORA70D, CPXM2, PTK2, DLG1, CELSR1, EYS, LNCATV, PNRC1, DPYD-AS2,
LYSMD1, ENC1, NRXN3, NSUN6, TSHB, METTL14-DT, MIRLET7D, VPS13B, SENP6, AC073487.1, SLC44A4, CCDC198, TLR3, LONP2, CPEB1-AS1, ENSG00000259003, LINC01132, ENSG00000249372, SPAG9, SCAT8, LRIG1, MIR7-3HG, ATM, ENSG00000159216, MIR6865,
RNU5A-1, EEF1A1, SLC7A11, ENSG00000163156, DHRS2, RNU6-643P, ENSG00000203497, TRAV13-2, ENSG00000248639, PYM1, ENSG00000206828, CFTR, AL031666.3, MUC13, RNVU1-14, SNAP25-AS1, AC073325.1, CMC1, MYO9A, ENSG00000269307, AC103591.3, RGS18, GET4, AC011990.1, ENSG00000256346,
TGFBI, YTHDF2, AC079070.1, ANKRD66, MEF2C, IKZF2, CLEC4A, CENPC, INO80B-WBP1, GPR33, SMG6, CPNE3, ENSG00000247844, ENSG00000258082, RNU6-896P, NLRP4, FBXO16, TFAM, AL137802.2, CAMK2D, CDKN2AIP, ENSG00000217718, BAIAP3, CCNL1, CPEB1,
MCC, GABRA5, BABAM1, LY6G5C, SQSTM1, AC005070.3, OR6B3, POR, NCAPD2, BRCA2, DLC1, ENSG00000221031, GLRA1, MIR3188, RPL5P21, GLTPD2, METTL14, STAU2, AP5Z1, RAP1GDS1, AC245014.3, KCNJ10, RNA5SP60, ENSG00000227028, CTSO,
ZYX, H4C2, ARHGEF7, CPLANE1, INO80B, TRIM38, MCM8-AS1, C1orf74, PGK1, WWP1, BUB1B, ATAD2B, ENSG00000227096, LINC00877, FAM131B-AS2, ENSG00000259700, CLASP1, ENSG00000233396, DEFB128, UBE4A, STX16-NPEPL1, VMP1, RNVU1-19, CRLS1, CCDC110,
DHX34, DNAJB4, MRPL1, XIRP2, ARNT2, EVI2A, LDAH, PDXK, AL031772.1, MFSD1, RNU6-1163P, MIR626, ALK, ZC2HC1C, SH3TC2, NFX1, ENSG00000249253, BHLHA15, OR13D3P, AC135782.3, JUND, FGFR4, AL139412.1, HMGB1, LINC01304,
USPL1, KLF4, RNVU1-15
